CTD Gene-Chemical Interactions
Organism: Homo sapiens
Source: Harmonizome
Chemical-gene interactions curated from literature

NOS2, TNF, UGT2B15, UGT2B4, UGT2B7 (Amobarbital)
ADRA1D (naftopidil)
EIF2A, EIF2AK3 (1-palmitoyl-2-(5-oxovaleroyl)phosphatidylcholine)
FOS, JUN, MGMT, TREX1 (fotemustine)
CYP19A1, PPARG, TFF1, TTR (2,4,6-tribromophenol; A bromophenol that is phenol substituted by bromo groups at positions 2, 4 and 6. It is commonly used as a fungicide and in the preparation of flame retardants. (Chemical Entities of Biological Interest Ontology, CHEBI_47696))
SLCO1B1 (bilirubin ditaurine)
CXCL8, XDH (8-bromoadenosine-3',5'-cyclic monophosphorothioate)
SLC22A6 (9-(3-hydroxy-2-phosphonylmethoxypropyl)adenine)
CHRNA4, CHRNB2, CYP3A4, GRIN2A (Amaranth Dye)
SLC29A1, SLC29A2 (2'-deoxyadenosine; A purine 2'-deoxyribonucleoside having adenine as the nucleobase. (Chemical Entities of Biological Interest Ontology, CHEBI_17256))
TRPV1 (dodecyl sulfate)
AR (Manure)
ELANE (sivelestat)
HCAR2 (MK 6892)
GH1, STAT5A (pegvisomant)
SSTR2 (111In-DOTA-TOC)
CAT, HMOX1, NFE2L2, NQO1 (4-(methylthio)-3-butenyl isothiocyanate)
ADRB3 (AZ 002)
AOC1 (tele-methylhistamine)
DRD2 (fluphenazine-N-mustard)
CYP19A1 (Testolactone)
STS (STX 213)
ADRA1A, ADRA1D (tamsulosin; A sulfonamide that has formula C20H28N2O5S. (Chemical Entities of Biological Interest Ontology, CHEBI_9398))
AKT1, CASP3, CASP9, MMP2, MMP9 (CAY 10580)
AKT1 (dihydrolipoamide; A dithiol that has formula C8H17NOS2. (Chemical Entities of Biological Interest Ontology, CHEBI_17694))
CASP3, HR, IL6, STAT3 (trimethyltin; An organotin compound that consists of stannane in which three of the four hydrogens are substituted by methyl groups. (Chemical Entities of Biological Interest Ontology, CHEBI_63948))
CASP3, TYR (4-(6-hydroxy-2-naphthyl)-1,3-benzenediol)
SLC13A2 (diethylene glycol; A hydroxyether that has formula C4H10O3. (Chemical Entities of Biological Interest Ontology, CHEBI_46807))
CASP3, DPP4, GCG, GLP1R, HMOX1, SOD2 (MK0626)
PPARA, PPARG, RXRB (didecyl phthalate)
